liver carcinoma
Homo sapiens, Harmonizome dataset GWASdb SNP-Disease Associations

A liver cancer that has_material_basis_in epithelial cells. (Human Disease Ontology, DOID_686)

Link: http://jjwanglab.org/gwasdb/gwasdb2/gwasdb2/go_trait/DOID:686
Set type: disease
Association: gene-disease associations by manual GWAS curation
Measurement: genetic association by data aggregation from genome-wide association and other genetic association studies

Genes (46):
FUT6, FUT2, ABO, HLA-DPA1, HLA-DPB1, FUT3, HLA-DQB2, FAM3B, RASIP1, KIF1B, AFP, C2, PPIP5K1, DBP, FUT2BP, HLA-DQB1, DEPDC5, MICA, FUT1, RPL18, SULT2B1, B3GNT3, STAT4, GRIK1, GRIN2A,
MAP1A, CA11, CHST11, TP53BP1, HLA-DQA1, MTMR6, LRP1B, EFCAB11, CHD6, BACH2, CD163L1, SYNJ2BP, PC, THSD7A, PODXL, ADCY10, CASC15, LINC01621, AJAP1, ZHX2, TMTC1
